Organism: Sus scrofa
Source: Gene Ontology annotations
Aspect: biological process
Evidence codes: IBA biological aspect of ancestor; IEA electronic annotation; ISS sequence or structural similarity

Genes annotated directly (4):
- FLVCR1 (FLVCR choline and heme transporter 1): involved in, IBA
- MTX2 (metaxin 2): involved in, ISS
- SLC25A20 (solute carrier family 25 member 20): involved in, IBA
- SLC25A24 (solute carrier family 25 member 24): involved in, IEA

Further genes annotated to more specific terms (60):
A0A287AD92, A0A5G2RBR6, A0A8W4F648, A0A8W4F8N9, A0A8W4FG15, ABCB10, AIFM1, CCS, CHCHD4, CPT1B, CPT2, DNAJC15, DNAJC19, DNLZ, GRPEL2, HSPA4, HSPD1, I3LDV8, LOC100513346, LOC102159422, MPC1, MPC1L, MPC2, MTCH1, PINK1,
ROMO1, SFXN1, SFXN2, SFXN3, SFXN4, SLC25A15, SLC25A38, SLC25A39, SLC25A40, TIMM10B, TIMM13, TIMM17A, TIMM17B, TIMM21, TIMM22, TIMM23, TIMM29, TIMM44, TIMM50, TIMM8A, TIMM9, TOMM20, TOMM20L, TOMM22, TOMM34,
TOMM40, TOMM40L, TOMM7, TOMM70, UCP2, UCP3, VDAC1, VDAC2, VDAC3, VPS35

GO term: mitochondrial transport
Transport of substances into, out of or within a mitochondrion.
Identifier: GO:0006839
Parent terms: is a intracellular transport
Child terms with annotated genes: mitochondrion to lysosome vesicle-mediated transport (2); mitochondrial transmembrane transport (45); mitochondrial protein import pathway (38)
